Organism: Homo sapiens
Source: miEAA, GO Annotations indirect mature

microRNAs (52):
- hsa-miR-1207-5p
- hsa-miR-1238-5p
- hsa-miR-125a-5p
- hsa-miR-1276
- hsa-miR-15a-5p
- hsa-miR-15b-5p
- hsa-miR-16-5p
- hsa-miR-18a-3p
- hsa-miR-1910-5p
- hsa-miR-195-5p
- hsa-miR-24-3p
- hsa-miR-3148
- hsa-miR-34a-5p
- hsa-miR-3616-3p
- hsa-miR-3670
- hsa-miR-3978
- hsa-miR-424-5p
- hsa-miR-4251
- hsa-miR-4264
- hsa-miR-4303
- hsa-miR-4329
- hsa-miR-4436b-3p
- hsa-miR-4476
- hsa-miR-4481
- hsa-miR-4524a-5p
- hsa-miR-4524b-5p
- hsa-miR-455-3p
- hsa-miR-4632-5p
- hsa-miR-4745-5p
- hsa-miR-4758-5p
- hsa-miR-4763-3p
- hsa-miR-497-5p
- hsa-miR-503-5p
- hsa-miR-539-5p
- hsa-miR-548e-5p
- hsa-miR-6124
- hsa-miR-643
- hsa-miR-646
- hsa-miR-6505-5p
- hsa-miR-6721-5p
- hsa-miR-6735-5p
- hsa-miR-6761-5p
- hsa-miR-6835-3p
- hsa-miR-6838-5p
- hsa-miR-6854-5p
- hsa-miR-6876-5p
- hsa-miR-6879-5p
- hsa-miR-7-5p
- hsa-miR-744-5p
- hsa-miR-7843-5p
- hsa-miR-8087
- hsa-miR-890

microRNA set: inhibition of cysteine-type endopeptidase activity involved in apoptotic process (GO:1990001)
